Gene set: viia
Organism: Homo sapiens
Source: Harmonizome dataset GeneRIF Biological Term Annotations
Set type: biological term
Association: gene-biological term associations from literature-supported statements describing functions of genes
Measurement: association by literature curation

Genes (30):
- MYRIP (myosin VIIA and Rab interacting protein)
- F2RL1 (F2R like trypsin receptor 1)
- WHRN (whirlin)
- USH1C (USH1 protein network component harmonin)
- MYO15A (myosin XVA)
- MYH7 (myosin heavy chain 7)
- PDE6B (phosphodiesterase 6B)
- CIB2 (calcium and integrin binding family member 2)
- TFPI (tissue factor pathway inhibitor)
- F2 (coagulation factor II, thrombin)
- F8 (coagulation factor VIII)
- GP9 (glycoprotein IX platelet)
- PROC (protein C, inactivator of coagulation factors Va and VIIIa)
- EPHA2 (EPH receptor A2)
- PLAT (plasminogen activator, tissue type)
- F7 (coagulation factor VII)
- F3 (coagulation factor III, tissue factor)
- MYO7A (myosin VIIA)
- F10 (coagulation factor X)
- PROCR (protein C receptor)
- VWF (von Willebrand factor)
- GP1BA (glycoprotein Ib platelet subunit alpha)
- F5 (coagulation factor V)
- SERPINC1 (serpin family C member 1)
- ATOH1 (atonal bHLH transcription factor 1)
- GP5 (glycoprotein V platelet)
- CDH23 (cadherin related 23)
- EPHB2 (EPH receptor B2)
- MYO6 (myosin VI)
- SPTBN5 (spectrin beta, non-erythrocytic 5)
